microRNA: hsa-miR-10522-5p
Species: Homo sapiens
Database: DIANA-TarBase v9

Targets supported by HITS-CLIP (141):
CTNND1, PIAS1, RERE, SNX6, PDZD2, PSMD1, TIMP2, E2F5, SPPL3, GNAQ, ENSG00000285779, MEF2C, PPP1R9B, ATP1A1, SCHIP1, ACACA, ADRA2A, RNF180, LRRC57, SH3BP5, KPNA1, MAP2, ZNF664, PLTP, NF1,
CKS2, NCOA1, EIF2B4, ZFYVE9, DYNC1H1, HNRNPA0, MSL2, TVP23C-CDRT4, H1-0, MAPK14, ST8SIA2, HIPK3, TMEM168, PHF20L1, DHX15, DDX5, AKAP12, CLK1, USP7, CADM4, KALRN, NOG, FAM120B, VDAC3, GRM3,
RADX, RGL1, MAPK6, PCLO, GPM6A, MEIS1, MSMO1, FRS2, PTPRZ1, STRBP, CCND2, DIP2B, CDIPT, GABARAPL1, ZSCAN20, NAV1, ZNF502, ILF3, ARFIP1, SEC61A2, PPP2R5C, SEC14L1, RELN, FAM171A1, DYNLL1,
TSC2, SYP, ATRX, CSNK2B, MEF2A, FEM1B, RNF139, MAGED2, RPL15, ENSG00000263020, SLC6A11, CACNA1B, FUNDC2, GTPBP10, DDX6, EPN2, CAMSAP2, VEZT, CYRIB, USP54, G3BP1, CDYL2, SLC38A2, ATF1, ZHX3,
NDRG4, KCNJ6, ANKRD17, WAC, HCFC1, CLPX, NUP153, ARID4A, RAPGEF5, TMEM178A, GLCCI1, TIMM8A, SCAF8, HOMER1, IQCJ-SCHIP1, ENAH, CSNK1A1L, ENSG00000285942, SLC20A1, SCAPER, TMX2-CTNND1, RAD51D, GARS1, ZNF462, PCM1,
PAPOLG, FBLIM1, ARHGAP35, PAPSS1, SLC39A1, MANEA, G3BP2, BMPR2, TUT4, MOSMO, ZNF292, PDCD11, SCRT2, EHBP1, POLR2B, MCMBP
